# Common Carotid Artery Stenosis

Organism: Homo sapiens
Source: DisGeNET, all sources
Class: Disease or Syndrome

Score 0.3 or more (5):
- APOE (apolipoprotein E)
- CXCL9 (C-X-C motif chemokine ligand 9)
- TNFRSF11B (TNF receptor superfamily member 11b)
- CLEC11A (C-type lectin domain containing 11A)
- SPP1 (secreted phosphoprotein 1)

Score below 0.1, mostly text-mined (2):
- RNF213 (ring finger protein 213)
- CDKN2B-AS1 (CDKN2B and CDKN2A antisense cis and trans regulatory RNA 1)

UMLS: C0751635
